microRNA set: UCMA
Species: Homo sapiens
Database: miEAA, miRTarBase mature

microRNAs (1):
- hsa-miR-335-5p
